Arnt (aryl hydrocarbon receptor nuclear translocator)
Mus musculus, RegNetwork

Targets (2048):
1110006O24Rik, 1110028F11Rik, 1110059E24Rik, 1500004A13Rik, 1600020E01Rik, 1700008J07Rik, 1700012D01Rik, 1700018L02Rik, 1700031A10Rik, 1700034P13Rik, 1700084E18Rik, 1700110C19Rik, 1700125G02Rik, 2210039B01Rik, 2310011J03Rik, 2310034G01Rik, 2410004I01Rik, 2510039O18Rik, 2610027K06Rik, 2610035F20Rik, 2810013P06Rik, 2810459M11Rik, 3110082J24Rik, 3830408C21Rik, 4632427E13Rik,
4732491K20Rik, 4921504A21Rik, 4921524J17Rik, 4930405A21Rik, 4930488L21Rik, 4930542D17Rik, 4930544D05Rik, 4930570G19Rik, 4930583K01Rik, 4932441J04Rik, 5430405H02Rik, 5730408K05Rik, 5930403L14Rik, 6030498E09Rik, 6230400D17Rik, 7530416G11Rik, 9030612E09Rik, 9330151L19Rik, 9330175E14Rik, 9430041J12Rik, 9530036O11Rik, 9530052E02Rik, 9530059O14Rik, 9530082P21Rik, 9630001P10Rik,
A230070E04Rik, A330033J07Rik, A330069E16Rik, A530013C23Rik, A630072M18Rik, A930004D18Rik, A930016O22Rik, Aaas, Aars1, Aars2, Aatk, Abcb6, Abhd10, Acot1, Acot2, Acot6, Actc1dt, Actg1, Actl10, Actn1, Actr1a, Acvr1c, Acy1, Adam15, Adam9,
Adamts19, Adamts8, Adamtsl3, Adcy1, Adcy3, Adgrb2, Adgrl2, Adk, Adora2b, Adprs, Adra1d, Afap1l1, Afg2b, Agap1, Agap3, Agrn, Ahcyl1, Ahcyl2, Ahr, AI314180, AI314831, AI462493, AI480653, AI848285, Aifm3,
Aimp2, Akap1, Akt1s1, Alcam, Aldh6a1, Aldoa, Alkal1, Alkbh5, Alkbh7, Alx1, Amd1, Amd2, Ammecr1l, Ampd2, Angpt1, Angpt2, Angpt4, Ankfn1, Ankrd12, Ankrd13b, Ankrd27, Ankrd28, Ankrd40, Ankrd6, Anks1,
Antkmt, Anxa6, Ap1s2, Ap2b1, Ap4s1, Apeh, Apln, Aplp2, Apobr, Apom, Aqp3, Aqp5, Arf4, Arfgap2, Arfgef1, Arhgap15, Arhgap20, Arhgap26, Arhgap33, Arhgdia, Arid1a, Arid3a, Ark2c, Arl8a, Armc6,
Armcx1, Armcx3, Armh1, Arpc5, Arrb1, Arsg, Art1, Arx, Asb8, Ascc2, Aspdh, Asphd1, Asphd2, Aspscr1, Astl, Atf2, Atf3, Atf5, Atf7, Atf7ip, Atg3, Atic, Atp12a, Atp2b1, Atp5f1a,
Atp5mc1, Atp6ap2, Atp6v1e1, Atp8a1, Atp8b5, Atxn3, Atxn7l2, AU022754, AV039307, AW146020, Azin1, B130024G19Rik, B230323A14Rik, B3galt2, B4galt2, Bacc1, Bach1, Barhl1, BB283400, BC017158, BC017647, BC024479, BC031353, BC048403, BC057079,
BC065397, BC089491, Bcat2, Bcl11a, Bcl11b, Bcl2, Bcl7c, Bclaf3, Becn1, Bend3, Bet1l, Bex4, Bfsp1, Bfsp2, Bhlha9, Bhlhe22, Bhlhe40, Bhlhe41, Birc6, Blm, Bloc1s1, Bmp6, Bmp7, Bnc2, Bnip3,
Bola2, Bop1, Bptf, Brd7, Brix1, Brsk1, Btaf1, Btbd9, Bud23, Bud31, Bzw1, C130021I20Rik, C130036L24Rik, C1galt1, C1qbp, C1qtnf2, C1s1, C230037L18Rik, C230096C10Rik, C4b, C530005A16Rik, C77370, C80913, Ca10, Cables1,
Cacna1b, Cacna1f, Cacna2d2, Cacnb3, Cacng1, Cacng4, Cad, Cahm, Calcoco1, Calcr, Camk2b, Camk2d, Camk2n1, Camk2n2, Camkk1, Camkv, Canx, Carf, Carmil3, Catsperd, Cavin3, Cbarp, Cbln1, Cbx6, Cbx7,
Ccbe1, Ccdc106, Ccdc107, Ccdc12, Ccdc166, Ccdc78, Ccdc85b, Ccin, Ccn1, Ccnj, Ccnl1, Ccnyl1, Cd320, Cd83, Cdc26, Cdc42, Cdc42ep5, Cdk2ap2, Cdk5, Cdk6, Cdkl3, Cdkn1a, Cdkn1b, Cdrt4, Cecr2,
Celf1, Celf2, Cenpo, Cep57, Cep89, Cers1, Cers5, Cfap97d1, Cfl1, Cgref1, Chad, Chaserr, Chchd10, Chd3, Chd4, Chd6, Chd7, Chic2, Chmp1a, Chmp2a, Chmp3, Chmp7, Chrd, Chrm1, Chrnb1,
Chrne, Chtf8, Ciart, Cib1, Cimip4, Cinp, Cipc, Cited2, Ckmt1, Cks1b, Clcnka, Cldn11, Cldn18, Clock, Clspn, Cluh, Clvs2, Cmip, Cnbp, Cnih3, Cnnm1, Cnot4, Cnpy3, Cnr1, Cntfr,
Coa5, Cobll1, Col12a1, Colgalt1, Commd8, Cops7a, Copz1, Coro6, Cox6a1, Cpeb1, Cpeb2, Cpeb4, Cplx3, Cpne7, Cpsf7, Creb1, Creb5, Crebl2, Crispld1, Crmp1, Crnde, Crppa, Cry1, Cry2, Csgalnact2,
Csrp1, Cst11, Ctbp2, Ctdspl, Cthrc1, Ctif, Ctnna1, Ctnnbip1, Ctns, Ctrcos, Ctrl, Ctsa, Ctsk, Cul1, Cul4a, Cuta, Cux1, Cux2, D430019H16Rik, Dab1, Dact3, Dbi, Dcaf7, Dchs1, Dclk1,
Dcp1a, Dcp1b, Dcph1, Ddi2, Ddn, Ddr1, Ddx39a, Defb25, Degs1, Dennd5a, Dennd6a, Depdc7, Derl1, Dhrs3, Dhx16, Dhx35, Dio3os, Dip2a, Dip2c, Dlc1, Dleu2, Dlgap1, Dlgap4, Dll4, Dlx2,
Dmpk, Dmrt1i, Dmrta2, Dnaaf10, Dnaaf19, Dnai2, Dnajb14, Dnajb3, Dnajb9, Dnajc11, Dnajc16, Dnajc4, Dnajc8, Dnal4, Doc2b, Doc2g, Dock3, Dock5, Dock9, Dph2, Dpp6, Drap1, Drd4, Dstyk, Dtnb,
Dtx3, Dusp2, Dusp7, Dvl1, Dvl2, Dync1li1, Dync2i2, Dzip1, E130317F20Rik, Eaf2, Ebag9, Ebna1bp2, Edn1, Eef1b2, Eef1d, Eef1g, Eefsec, Efl1, Efna4, Efna5, Efnb3, Egf, Egln1, Egr1, Egr2,
Ehmt2, Eif2ak4, Eif2b3, Eif3a, Eif3b, Eif4b, Eif4g1, Eif5a, Eif5a2, Elac2, Elavl3, Elavl4, Elk1, Elovl3, Elovl4, Elovl5, Emcn, Eml2, Eml3, Emx2os, En1, Enkd1, Eno1, Eno1b, Eno2,
Eno3, Enoph1, Entpd1, Entpd4, Ep300, Epas1, Epb41, Epb41l1, Epb41l4b, Epdr1, Ephb6, Epo, Epop, Eral1, Ercc8, Erf, Eri3, Esco2, Espn, Esrp2, Esrra, Etfb, Etv4, Ewsr1, Exoc3l,
Exosc5, Exosc6, Ext1, Ezh2, Faah, Faap24, Fabp9, Fadd, Faf1, Fahd1, Fam110b, Fam120aos, Fam163a, Fam163b, Fam171a2, Fam187a, Fam193b, Fam217b, Fam229a, Far1, Fbxl12, Fbxl15, Fbxl16, Fbxl19, Fbxo27,
Fbxo32, Fbxo33, Fbxo34, Fbxw8, Fbxw9, Fcho2, Fgd6, Fgf6, Fgf8, Fhip1b, Fhod3, Fibp, Fignl2, Fitm2, Fiz1, Fjx1, Fkbp1a, Fkbp4, Fkbp5, Flt1, Fmr1, Fnbp1l, Foxa2, Foxp1, Foxp2,
Foxq1, Foxred1, Fshr, Fst, Ftmt, Fut4, Fut8, Fut9, Fxyd7, Fzd10os, Fzd5, G6pc3, Gabbr2, Gabra5, Gad1, Galnt12, Galnt16, Galnt17, Gamt, Gapdh, Gatad2a, Gatb, Gbx2, Gcc1, Gdf1,
Gdf6, Gdf7, Gdi1, Gdnf, Gfod1, Gjb6, Glra1, Gm10052, Gm10190, Gm10466, Gm10549, Gm10649, Gm11190, Gm11541, Gm11762, Gm11992, Gm13446, Gm16853, Gm19689, Gm20554, Gm2093, Gm266, Gm38431, Gm4872, Gm5069,
Gm5643, Gm6277, Gmip, Gnaz, Gnl3, Gns, Gpam, Gpc3, Gpm6b, Gpn2, Gprc5c, Grem1, Gria3, Gria4, Grik5, Grin1, Grin1os, Grin2a, Grin2b, Grk4, Grk5, Gsn, Gsr, Gtf2a1, Gtf2ird1,
Gtpbp3, Gucy1a2, Gzma, H1f1, H2-DMa, H2ac1, H2ac11, H2ac12, H2ac20, H2ac23, H2ac25, H2ac4, H2aj, H2az1, H2bc11, H2bc14, H2bc23, H2bc24, H2bc26, H2bc27, H2bc3, H2bc4, H3c1, H3c10, H3f3a,
H4c1, H4c17, H4c18, H4c9, Hand2, Hapstr1, Hdac3, Hdac7, Heatr9, Heca, Hectd3, Heg1, Helt, Herc4, Herpud1, Hes1, Hes3, Hes5, Hes6, Hexim1, Hexim2, Hibadh, Hic1, Hic2, Hif1a,
Hint1, Hipk1, Hira, Hist1h2ap, Hk1, Hk2, Hk3, Hkdc1, Hlx, Hmbox1, Hmga1, Hmga1b, Hmgn2, Hmox1, Hmx2, Hnrnpa1, Hnrnpd, Hnrnpdl, Hnrnph2, Hnrnpu, Hnrnpul1, Hoxa10, Hoxa11, Hoxa3, Hoxa5,
Hoxb3, Hoxb4, Hoxb5, Hoxb6, Hoxb7, Hoxc4, Hoxd1, Hoxd9, Hpgd, Hps6, Hs3st3b1, Hs6st2, Hs6st3, Hsf1, Hsf4, Hspb9, Hspd1, Htr4, Htr5a, Hunk, Hus1b, Ifrd2, Ift25, Igf2bp1, Igf2r,
Igfbp3, Igfbp7, Igfbpl1, Ikzf2, Il15ra, Il17d, Il1rap, Il3, Il7, Ilf3, Immp1l, Immt, Inca1, Ing2, Inha, Inhbb, Ino80dos, Inpp5j, Insl3, Insrr, Ints6, Ipmk, Iqgap2, Iqsec1, Irs1,
Irs3, Irs4, Isg15, Isl1, Isl2, Ism1, Itga3, Itprid2, Izumo4, Jade2, Jag1, Jag2, Jdp2, Jmjd8, Josd2, Kalrn, Kank4, Kansl1, Kat14, Kat6b, Kazald1, Kbtbd13, Kcna2, Kcna4, Kcna7,
Kcnab3, Kcnd1, Kcnd3, Kcnd3os, Kcng1, Kcnh2, Kcnh4, Kcnh7, Kcnj12, Kcnk1, Kcnn4, Kcnq5, Kctd1, Kctd11, Kctd15, Kctd19, Kdm1b, Kdm3a, Kdm3b, Kdm4b, Kdm5a, Kdm6b, Keap1, Khdrbs1, Kif18a,
Kif1b, Kif1c, Kif5a, Kis2, Kitl, Kl, Klf1, Klf11, Klf15, Klf4, Klf6, Klf9, Klhdc3, Klhl14, Klrg2, Kmt2a, Kmt2b, Kmt2e, Krt1, Krt14, Krt15, Krt16, Krt17, Krt20, Krtap2-21,
Krtap2-4, L3mbtl3, Lamc1, Lamp1, Larp1, Larp4b, Lbhd2, Lcat, Lck, Lcn5, Lcorl, Lctl, Ldb1, Ldha, Ldlrap1, Lemd3, Letm2, Lgalsl, Lhfp, Lhfpl4, Lin28b, Lin37, Lipe, Lmo2, Lmo4,
Lmod1, Lmtk2, Lnpk, Lnx1, LOC100042025, LOC100048117, Lonp1, Lonrf1, Loxl1, Lpl, Lpp, Lppos, Lpxn, Lrg1, Lrig3, Lrp3, Lrp5, Lrpprc, Lrrc26, Lrrc3c, Lrrc42, Lrrc47, Lrrc59, Lrrc8b, Lrrc8d,
Lrrk1, Lrrn2, Lrrtm2, Ltap1, Ltbp4, Ltbr, Lvrn, Lypd1, Lypd6, Lztfl1, Lzts2, Macrod1, Mad2l2, Mafa, Maff, Mafk, Mal2, Maml3, Man1c1, Map1lc3b, Map2k4, Map3k10, Map3k2, Map4k3, Mapk12,
Mapk8ip3, Mapre1, Mapre2, Mapt, Marchf4, Marcks, Mastl, Mat2a, Matcap1, Matr3, Max, Mb21d2, Mblac1, Mbtd1, Mcoln1, Mctp2, Mdc1, Mdfic, Mecp2, Med30, Med31, Mef2d, Megf9, Meioc, Meis2,
Memo1, Meox2, Mepce, Met, Mex3a, Mex3b, Mgat4a, Mgll, Mgst1, Micos13, Mid1ip1, Mid2, Mir100hg, Mir106a, Mir124-2hg, Mir1247, Mir124a-3, Mir125b-2, Mir129-2, Mir133c, Mir142, Mir146b, Mir1893, Mir1895, Mir1898,
Mir18b, Mir1900, Mir1901, Mir1905, Mir1946b, Mir1950, Mir1963, Mir196a-2, Mir1970, Mir19b-2, Mir207, Mir20b, Mir219a-2, Mir28c, Mir3083, Mir32, Mir328, Mir330, Mir363, Mir466q, Mir467f, Mir5118, Mir5119, Mir5121, Mir5122,
Mir5125, Mir5130, Mir5134, Mir5135, Mir5136, Mir5710, Mir592, Mir6237, Mir6240, Mir6244, Mir6336, Mir6350, Mir6353, Mir6358, Mir6369, Mir6371, Mir6376, Mir6380, Mir6394, Mir6404, Mir6407, Mir6408, Mir6409, Mir6410, Mir6412,
Mir6414, Mir6420, Mir669j, Mir682, Mir697, Mir7-1, Mir702, Mir705, Mir707, Mir759, Mir9-3, Mir92-2, Mira, Mll2, Mllt6, Mlx, mmu-let-7g-3p, mmu-let-7g-5p, mmu-miR-106a-3p, mmu-miR-106a-5p, mmu-miR-1199-3p, mmu-miR-1199-5p, mmu-miR-1231-3p, mmu-miR-1231-5p, mmu-miR-124-3p,
mmu-miR-124-5p, mmu-miR-1247-3p, mmu-miR-1247-5p, mmu-miR-125b-2-3p, mmu-miR-125b-5p, mmu-miR-129-2-3p, mmu-miR-129-5p, mmu-miR-130a-3p, mmu-miR-130a-5p, mmu-miR-132-3p, mmu-miR-132-5p, mmu-miR-133a-3p, mmu-miR-133a-5p, mmu-miR-142-3p, mmu-miR-142-5p, mmu-miR-143-3p, mmu-miR-143-5p, mmu-miR-145a-3p, mmu-miR-145a-5p, mmu-miR-146b-3p, mmu-miR-146b-5p, mmu-miR-148a-3p, mmu-miR-148a-5p, mmu-miR-155-3p, mmu-miR-155-5p,
mmu-miR-183-3p, mmu-miR-183-5p, mmu-miR-1839-3p, mmu-miR-1839-5p, mmu-miR-187-3p, mmu-miR-187-5p, mmu-miR-18b-3p, mmu-miR-18b-5p, mmu-miR-1934-3p, mmu-miR-1934-5p, mmu-miR-1966-3p, mmu-miR-1966-5p, mmu-miR-196a-1-3p, mmu-miR-196a-2-3p, mmu-miR-196a-5p, mmu-miR-199a-3p, mmu-miR-199a-5p, mmu-miR-19b-2-5p, mmu-miR-19b-3p, mmu-miR-1a-2-5p, mmu-miR-1a-3p, mmu-miR-20b-3p, mmu-miR-20b-5p, mmu-miR-211-3p, mmu-miR-211-5p,
mmu-miR-212-3p, mmu-miR-212-5p, mmu-miR-219-2-3p, mmu-miR-219-5p, mmu-miR-293-3p, mmu-miR-293-5p, mmu-miR-294-3p, mmu-miR-294-5p, mmu-miR-295-3p, mmu-miR-295-5p, mmu-miR-29a-3p, mmu-miR-29a-5p, mmu-miR-29b-1-5p, mmu-miR-29b-3p, mmu-miR-3058-3p, mmu-miR-3058-5p, mmu-miR-3065-3p, mmu-miR-3065-5p, mmu-miR-3066-3p, mmu-miR-3066-5p, mmu-miR-3077-3p, mmu-miR-3077-5p, mmu-miR-3080-3p, mmu-miR-3080-5p, mmu-miR-3083-3p,
mmu-miR-3083-5p, mmu-miR-3084-3p, mmu-miR-3084-5p, mmu-miR-3086-3p, mmu-miR-3086-5p, mmu-miR-3088-3p, mmu-miR-3088-5p, mmu-miR-3094-3p, mmu-miR-3094-5p, mmu-miR-3097-3p, mmu-miR-3097-5p, mmu-miR-32-3p, mmu-miR-32-5p, mmu-miR-320-3p, mmu-miR-320-5p, mmu-miR-328-3p, mmu-miR-328-5p, mmu-miR-330-3p, mmu-miR-330-5p, mmu-miR-331-3p, mmu-miR-331-5p, mmu-miR-338-3p, mmu-miR-338-5p, mmu-miR-339-3p, mmu-miR-339-5p,
mmu-miR-340-3p, mmu-miR-340-5p, mmu-miR-344d-1-5p, mmu-miR-344d-3p, mmu-miR-345-3p, mmu-miR-345-5p, mmu-miR-346-3p, mmu-miR-346-5p, mmu-miR-3471, mmu-miR-363-3p, mmu-miR-363-5p, mmu-miR-365-2-5p, mmu-miR-365-3p, mmu-miR-374c-3p, mmu-miR-374c-5p, mmu-miR-375-3p, mmu-miR-375-5p, mmu-miR-378a-3p, mmu-miR-378a-5p, mmu-miR-465b-3p, mmu-miR-465b-5p, mmu-miR-465c-3p, mmu-miR-465c-5p, mmu-miR-466c-3p, mmu-miR-466c-5p,
mmu-miR-466e-3p, mmu-miR-466e-5p, mmu-miR-467a-3p, mmu-miR-467a-5p, mmu-miR-467b-3p, mmu-miR-467b-5p, mmu-miR-486-3p, mmu-miR-486-5p, mmu-miR-5134-3p, mmu-miR-5134-5p, mmu-miR-5617-3p, mmu-miR-5617-5p, mmu-miR-5625-3p, mmu-miR-5625-5p, mmu-miR-574-3p, mmu-miR-574-5p, mmu-miR-592-3p, mmu-miR-592-5p, mmu-miR-6540-3p, mmu-miR-6540-5p, mmu-miR-669a-3p, mmu-miR-669a-5p, mmu-miR-672-3p, mmu-miR-672-5p, mmu-miR-677-3p,
mmu-miR-677-5p, mmu-miR-698-3p, mmu-miR-698-5p, mmu-miR-702-3p, mmu-miR-702-5p, mmu-miR-7a-1-3p, mmu-miR-7a-5p, mmu-miR-874-3p, mmu-miR-874-5p, mmu-miR-9-3p, mmu-miR-9-5p, mmu-miR-92a-2-5p, mmu-miR-92a-3p, mmu-miR-96-3p, mmu-miR-96-5p, Mnt, Mocs3, Mon1a, Morc2a, Morf4l2, Mospd2, Mov10, Mpc1l, Mroh5, Mrpl27,
Mrpl36, Mrpl43, Mrpl45, Mrpl49, Mrpl53, Mrpl57, Mrps15, Mrtfa, Msi2, Msl2, Mtch1, Mtdh, Mtf1, Mtf2, Mthfr, Mtr, Muc1, Mucl3, Mvb12b, Mvp, Mxd4, Mxi1, Myf5, Myo1e, Myo9a,
N28178, N4bp2l1, N4bp3, Naa15, Naa25, Naa35, Nacc1, Nagpa, Nav2, Nceh1, Nckap5l, Ncor1, Ndst2, Ndufab1, Ndufaf8, Ndufs3, Nectin1, Negr1, Nek6, Nelfa, Nes, Neurl1a, Neurod1, Neurod2, Neurog1,
Neurog2, Nfatc1, Nfe2l1, Nfix, Nfkb1, Nfkbib, Nfkbid, Nfya, Nhlrc1, Nhs, Nhsl2, Nhsl3, Niban2, Nip7, Nlgn2, Nme2, Noa1, Noc2l, Noc4l, Nog, Nol3, Nol4l, Nop10, Nop53, Nop56,
Nop58, Nos2, Nos3, Npcd, Npm1, Npm3, Nppa, Npr1, Npr3, Nr0b2, Nr1d1, Nr2c2, Nr2f1, Nr2f2, Nr3c1, Nr5a1, Nr6a1, Nradd, Nras, Nrf1, Nrg2, Nrgn, Nsf, Nsmce2, Nsmce3,
Nt5c2, Ntan1, Ntf5, Nthl1, Ntn1, Ntn3, Ntrk3, Nucleolin, Nudt10, Nudt11, Nudt8, Nup153, Nup62cl, Nxph1, Nyap1, Obscn, Ogt, Oip5os1, Olig2, Onecut1, Onecut3, Opa3, Oprd1, Or10a5, Or51b6,
Or52e7, Or5i1, Osbpl6, Osbpl8, Oser1, Otoa, Otud1, Otx2, Otx2os1, Oxsr1, P2ry13, P4htm, Pabpc1, Pabpc4, Pabpn1, Padi2, Pafah1b1, Pagr1a, Paics, Pan3, Pank3, Pank4, Parn, Pax2, Pax6,
Pcbp1, Pccb, Pcdh8, Pcdhb18, Pcdhb4, Pcdhga10, Pcdhga11, Pcdhga12, Pcdhga4, Pcdhga5, Pcdhga8, Pcdhga9, Pcdhgb5, Pcdhgc3, Pced1a, Pcm1, Pcp2, Pcx, Pcyox1, Pdcd6ip, Pde4a, Pdgfa, Pdia5, Pdk1, Pdk2,
Pdlim5, Pds5a, Pdzrn4, Per1, Pet100, Pet117, Pex16, Pfkfb1, Pfkfb2, Pfkfb3, Pfkfb4, Pfkl, Pfn1, Pfn3, Pgcka1, Pgf, Pggt1b, Pgk1, Pgrmc2, Phc2, Phf20, Phlda3, Phox2b, Phpt1, Pi4ka,
Pias1, Pias2, Pierce1, Pigv, Pik3cb, Pim2, Pip4p1, Pip5k1a, Pitpnm1, Pitpnm3, Pjvk, Pkp4, Plcb1, Pld6, Plekha3, Plekhg2, Plekhn1, Plin1, Plin5, Plpbp, Plpp1, Plpp4, Plxna3, Plxnd1, Pnma2,
Pnpla6, Pofut4, Polk, Polr1b, Polr1d, Polr1g, Pou2f2, Pou3f1, Pou3f2, Ppara, Ppargc1a, Ppfia3, Ppia, Ppic, Ppip5k2, Ppm1b, Ppp1r12c, Ppp1r14a, Ppp1r16a, Ppp1r18, Ppp1r1b, Ppp1r3b, Ppp1r3c, Ppp1r3d, Ppp1r3e,
Ppp1r9a, Ppp2r5b, Ppp3ca, Pprc1, Pptc7, Prdm11, Prdm13, Prdm16, Prdm8, Prelid3a, Prepl, Prex2, Prkcg, Prkch, Prkd3, Prkg1, Prlhr, Prlr, Prmt2ip, Prmt5, Prmt6, Prok2, Prps1, Prr18, Prr3,
Prrg3, Prrt1, Prrt2, Prss44, Prss53, Psd, Psd2, Psenen, Ptbp1, Ptch1, Ptchd1, Pten, Ptf1a, Ptgds, Pth1r, Ptma, Ptpdc1, Ptprcap, Ptprf, Ptpro, Ptprs, Purb, Pvt1, Pwwp2a, Pycr3,
Qpct, Qrich1, Rab11fip1, Rab19, Rab21, Rab24, Rab3a, Rab3il1, Rab6a, Rabep1, Rack1, Rad21l, Rad51b, Rai1, Rai14, Ralbp1, Ralgapb, Raly, Ranbp1, Rap1a, Rap2b, Rapgef3, Rapgef4, Rarg, Rasa2,
Rasal3, Rasgrp2, Raver1, Rbbp6, Rbl1, Rbm15b, Rbm27, Rbm45, Rbm6, Rc3h2, Rcor2, Rcvrn, Rdh5, Rel, Relb, Repin1, Rerg, Retreg1, Rev1, Rfx4, Rgp1, Rgs16, Rgs7, Rgs7bp, Rgs9bp,
Rhbdl1, Rhebl1, Rhobtb2, Rhof, Rictor, Rilpl1, Rmdn2, Rnasek, Rnf128, Rnf38, Rnf41, Rnf44, Ro60, Robo2, Rpia, Rpl10l, Rpl13a, Rpl14, Rpl37rt, Rpl3l, Rpl8, Rpp25, Rprd1a, Rprd2, Rprml,
Rps11, Rps18, Rps19, Rps26, Rps28, Rps6ka4, Rreb1, Rrp1, Rrp8, Rsbn1, Rspry1, Rtn2, Rtn4rl1, Rufy3, Rxrb, Sack1d, Sack1f, Samd4, Samd4b, Sar1a, Sart1, Sbno1, Scaper, Scn4b, Scyl1,
Sdccag8, Sdk1, Sec24a, Seh1l, Sema3e, Sema4g, Sema5b, Senp2, Senp6, Septin8, Serpine1, Set, Setd1a, Setd5, Sfrp2, Sft2d2, Sfxn2, Sfxn5, Sgk1, Sh2d1b2, Sh3bp4, Sh3pxd2a, Shb, Shisa6, Shroom4,
Siae, Siah2, Siglece, Sik2, Sim1, Sim2, Sipa1, Six1, Six2, Six5, Skic3, Skor1, Slc12a5, Slc12a6, Slc14a2, Slc16a2, Slc16a6, Slc1a2, Slc1a4, Slc25a11, Slc25a22, Slc25a26, Slc25a28, Slc25a3, Slc25a36,
Slc25a39, Slc25a43, Slc25a46, Slc26a10, Slc2a1, Slc30a3, Slc34a2, Slc35g2, Slc38a9, Slc43a1, Slc44a4, Slc4a2, Slc4a7, Slc5a5, Slc6a15, Slc6a18, Slc7a14, Slc7a3, Slc7a5, Slco1c1, Slco5a1, Slitrk1, Slk, Smad5, Smad7,
Smc6, Smcr8, Smndc1, Smo, Snapin, Snora41, Snora68, Snord110, Snord12, Snord19, Snord32a, Snord33, Snord34, Snord35a, Snord57, Snord66, Snord69, Snord82, Snord90, Snord95, Snord96a, Snta1, Sntb1, Snx30, Snx8,
Soat1, Socs1, Socs2, Socs3, Sod1, Sod3, Sord, Sorl1, Sox11, Sox12, Sox14, Sox2, Sox5, Sp1, Sp4, Spast, Spcs3, Speg, Spem1, Spmap1, Spns1, Sppl2c, Sptbn4, Srcin1, Srsf6,
Ssbp3, St13, St14, St3gal2, St6gal1, St6galnac3, St8sia6, Stag1, Stard10, Stard13, Stat5a, Stc2, Steap3, Stk11, Stk40, Stmn1, Stox1, Strap, Stub1, Stx16, Stxbp6, Sumo1, Surf1, Susd6, Syngr3,
Syp, Syt1, Syt12, Syt6, Syt8, Tacc3, Tada2b, Taf4b, Taf6, Tafa5, Tanc2, Tapbp, Tbc1d1, Tbc1d10b, Tbc1d24, Tbc1d30, Tbc1d5, Tbc1d9, Tbcel, Tbk1, Tbkbp1, Tbl1x, Tbx18, Tcea3, Tcta,
Tdrd1, Tdrd3, Tead4, Teddm2, Tek, Terf2, Tex10, Tex14, Tfap2a, Tfap2c, Tfap4, Tfr2, Tfrc, Tgfbr1, Tgs1, Thap1, Them6, Tial1, Timm8a1, Timp1, Timp3, Timp4, Tjp1, Tktl1, Tktl2,
Tlcd1, Tle1, Tlnrd1, Tm7sf2, Tm9sf2, Tmcc1, Tmed3, Tmeff2, Tmem116, Tmem125, Tmem126b, Tmem131l, Tmem185b, Tmem210, Tmem258, Tmem28, Tmem40, Tmem42, Tmem47, Tmem59l, Tmem64, Tmem86b, Tmem95, Tmpo, Tnf,
Tnni3, Tnpo3, Tnrc6b, Tnrc6c, Tnxb, Togaram1, Tom1, Tom1l2, Tomm40, Tomm6, Top3a, Tox, Tpcn1, Tpgs1, Tpgs2, Tpm4, Tpp1, Tpra1, Tprn, Tra2b, Traf3ip2os1, Traf4, Traf7, Trappc1, Trappc6a,
Trappc8, Trf, Trhde, Trim11, Trim16, Trim23, Trim27, Trim33, Trim35, Trim39, Trim44, Trim47, Trim8, Trip12, Trip13, Trmo, Trmt1, Trnp1, Trpa1, Trpm7, Trub2, Tsc22d4, Tsen54, Tshz2, Tshz3,
Tspan13, Tssk3, Tssk6, Tst, Ttc21a, Ttc3, Ttc34, Ttc39a, Ttll11, Ttll8, Ttpal, Tulp4, Tunar, Tusc2, Txndc16, Txndc17, Txnl1, U05342, Ubac1, Ubald1, Ubap2l, Ube2b, Ube2c, Ubn1, Ubr5,
Ubtf, Ubxn10, Uck2, Uggt1, Uhmk1, Umps, Unc5b, Unc93b1, Uqcr11, Uqcrq, Usf3, Ush1g, Usp1, Usp15, Usp19, Usp24, Usp25, Usp27x, Usp3, Usp32, Usp35, Usp36, Uvrag, Vangl2, Vax2,
Vdac2, Vegfa, Vegfb, Vegfc, Vegfd, Vgf, Vim, Vkorc1, Vma21, Vps26a, Vps37a, Vsnl1, Washc5, Wbscr25, Wdr24, Wdr33, Wdr43, Wdr81, Wfikkn2, Whamm, Wnk2, Wnt10a, Wnt4, Wnt5a, Wnt7b,
Wrn, Wsb1, Wt1, Xab2, Xpo1, Xpo4, Xpo5, Xpo6, Xrcc6, Xtbd1, Xylt2, Yaf2, Yars1, Yars2, Ydjc, Yipf2, Yipf5, Yju2b, Ypel5, Ythdc1, Zbed5-ps, Zbtb16, Zbtb17, Zbtb25, Zbtb3,
Zbtb35, Zbtb42, Zbtb45, Zbtb7a, Zbtb7b, Zbtb7c, Zc3hav1l, Zcchc14, Zdhhc17, Zdhhc23, Zdhhc5, Zeb2, Zeb2os, Zfas1, Zfhx3, Zfp358, Zfp362, Zfp36l1, Zfp513, Zfp516, Zfp532, Zfp574, Zfp593, Zfp622, Zfp696,
Zfp704, Zfp777, Zfp783, Zfp91, Zfr, Zfx, Zgrf1, Zhx2, Zic2, Zic4, Zkscan8, Zmiz1, Zmiz2, Zmym2, Zmynd19, Zmynd8, Znhit3, Znrf1, Znrf2, Znrf4, Zpbp, Zswim5, Zswim6
